Organism: Gallus gallus
Source: Gene Ontology annotations
Aspect: biological process
Evidence codes: IEA electronic annotation

Genes annotated directly (1):
- ARSB (arylsulfatase B): involved in, IEA

GO term: colon epithelial cell migration
The orderly movement of a colonic epithelial cell from one site to another, often during the development of a multicellular organism.
Identifier: GO:0061580
Parent terms: is a intestinal epithelial cell migration
